microRNA set: PAAF1
Species: Homo sapiens
Database: miEAA, NPInter mature

microRNAs (33):
- hsa-miR-105-3p
- hsa-miR-1197
- hsa-miR-1200
- hsa-miR-1207-3p
- hsa-miR-1248
- hsa-miR-1255a
- hsa-miR-1255b-5p
- hsa-miR-1285-3p
- hsa-miR-130a-3p
- hsa-miR-141-3p
- hsa-miR-194-3p
- hsa-miR-1972
- hsa-miR-2276-3p
- hsa-miR-23a-3p
- hsa-miR-23b-3p
- hsa-miR-300
- hsa-miR-30c-1-3p
- hsa-miR-3148
- hsa-miR-3173-3p
- hsa-miR-323b-3p
- hsa-miR-377-3p
- hsa-miR-381-3p
- hsa-miR-4286
- hsa-miR-499a-3p
- hsa-miR-510-5p
- hsa-miR-548d-3p
- hsa-miR-612
- hsa-miR-624-3p
- hsa-miR-7-1-3p
- hsa-miR-7-2-3p
- hsa-miR-770-5p
- hsa-miR-876-3p
- hsa-miR-888-3p
